GO term: desmosome maintenance
Species: Rattus norvegicus
Database: Gene Ontology annotations
Description: The maintenance of a desmosome. A desmosome is a patch-like intercellular junctions found in vertebrate tissues, consisting of parallel zones of two cell membranes, separated by an interspace of 25-35 nm, and having dense fibrillar plaques in the subjacent cytoplasm.
Identifier: GO:0002160
Parent terms: is a desmosome organization; is a cell-cell junction maintenance
Aspect: biological process
Evidence codes: IEA electronic annotation; ISO sequence orthology; ISS sequence or structural similarity

Genes annotated directly (3):
- Dsc1 (desmocollin 1): involved in, IEA; ISO
- Dsp (desmoplakin): involved in, ISS; IEA; ISO
- Pkp1 (plakophilin 1): involved in, IEA; ISO
